# regulation of carbohydrate metabolic process (GO:0006109)

Organism: Drosophila melanogaster
Source: FlyEnrichr library GO Biological Process GeneRIF
Set type: genes linked to the term through PubMed papers that mention both

Genes (12):
Rab1, sau, Abl, C1GalTA, Cog7, N, Myc, Akh, RNaseZ, Sps2, mTor, Mondo
